# ceramide translocation

Organism: Macaca mulatta
Source: Gene Ontology annotations
Aspect: biological process
Evidence codes: IEA electronic annotation

The movement of a ceramide molecule from one leaflet of a membrane bilayer to the opposite leaflet.

Genes annotated directly (1):
- ABCA2 (ATP binding cassette subfamily A member 2): involved in, IEA

Identifier: GO:0099040
Parent terms: is a ceramide transport; is a sphingolipid translocation
